Organism: Sus scrofa
Source: Gene Ontology annotations
Aspect: biological process
Evidence codes: IEA electronic annotation

Genes annotated directly: involved in, IEA (9):
- ABCC1 (ATP binding cassette subfamily C member 1)
- CXADR (CXADR Ig-like cell adhesion molecule)
- GOLGA1 (golgin A1)
- PARP12 (poly(ADP-ribose) polymerase family member 12)
- SLC1A1 (solute carrier family 1 member 1)
- SLC1A2 (solute carrier family 1 member 2)
- SLC1A3 (solute carrier family 1 member 3)
- SLC1A6 (solute carrier family 1 member 6)
- SLC1A7 (solute carrier family 1 member 7)

Further genes annotated to more specific terms (14):
CFTR, RHBG, OSTM1, CLCN7, AQP1, RHCG, SLC9A4, SLC5A1, P2RY4, BEST1, SLC26A6, SLC12A2, PKP1, ITPR1

GO term: transepithelial transport
The directed movement of a substance from one side of an epithelium to the other.
Identifier: GO:0070633
Parent terms: is a transport
Child terms with annotated genes: transepithelial chloride transport (6); epithelial fluid transport (5); transepithelial ammonium transport (4)
